Organism: Mus musculus
Source: miEAA, miRBase Seed family mature

microRNAs (1):
mmu-miR-6397

microRNA set: GGAGACU
